Pathway: Deptropine H1-Antihistamine Action
Species: Mus musculus
Database: SMPDB, Enrichment Map gene sets
Identifier: SMP0062883
Note: members projected from human orthologs

Genes (8):
Gng2, Gnaq, Gnb1, Hrh1, Nfkb1, Itpr1, Prkcb, Plcb1
